Organism: Mus musculus
Source: Enrichr library MGI Mammalian Phenotype 2017
Set type: genes associated with a phenotype

Genes (49):
Atf3, Bcl6, Cbx5, Ccrl2, Cd276, Cd40lg, Cd44, Cd81, Chi3l1, Cxcr2, Ecm1, Fas, Gadd45b, Rgs16, Gpr84, Icosl, Ifngr2, Il13, Il13ra1, Il1rl1, Il21r, Il33, Il4, Il4ra, Il6,
Jund, Lat, Ndfip1, Nfatc1, Nfatc2, Nfatc2ip, Nlrp10, Nme2, Pawr, Pcgf2, Pik3cg, Pou2af1, Prkcq, Rad50, Retnlb, Samsn1, Stat1, Stat4, Stat6, Suv39h1, Tlr4, Tnfrsf21, Trim27, Tslp

Gene set: MP:0005466 abnormal T-helper 2 physiology
